Top 500 up genes for SARS-CoV-2 infection Day 2 in ferret right caudal lung from GSE160824
Homo sapiens, Enrichr library COVID-19 Related Gene Sets 2021

Study: GSE160824
Set type: gene sets from coronavirus studies: infection signatures, host interactors and screen hits
Resource: https://maayanlab.cloud/covid19/

Genes (421):
PSME1, CCND3, CHCHD2, PRR7, ARHGEF10L, JOSD2, MPG, PCYT2, MYD88, PSMB8, SYNE3, CHCHD5, PARP3, OTOF, GPX1, GLIPR2, HDAC10, ADAM15, SECTM1, LAMTOR2, RGS14, EEF1D, FBXL19, CPN1, SLC25A11,
SLC35H1, EHBP1L1, SYK, TUFM, NFKBIE, PSME2, ERAP2, PRR5, SLC25A6, CNP, SLC4A2, NDUFB7, LGALS9, BCL7C, ACADS, TSPO, ARHGAP22, ANAPC2, NDUFS7, SLC2A6, D2HGDH, NCAPH2, LST1, OGFOD3, TMEM134,
ARHGAP4, NELFB, MRPS12, CCM2, ITGB2, PHLDB3, CHID1, BOP1, LAPTM5, DTNBP1, MATK, DDX51, MRPS2, TMEM129, EGLN2, IL1R2, BATF3, DUS3L, SURF1, SEMA4D, STARD3, PYCR2, LRCH4, HCK, UBE2J2,
ST3GAL4, BID, TNFAIP6, PFDN2, B4GALT7, NHP2, CCDC124, TMEM120A, LIME1, LAT2, MICAL1, DBNL, ARFGAP1, ADAR, NAGLU, TYROBP, RASSF7, SLC11A1, STARD10, CDC34, NDUFS8, TSC22D4, ORAI3, NUBP2, PLIN3,
TSSC4, TRABD, SRPK3, FOLR2, BSG, PPP1R12C, POR, GLMP, LSP1, ZGPAT, NADSYN1, GPR35, UBAC1, IL32, CTDP1, PPP1CA, TSEN54, GAMT, HPCAL1, RRP9, UBA7, FASTKD4, VAC14, TBC1D10C, IRF8,
ARPC1B, SYTL1, TRAF2, PDLIM4, ORC6, OPTN, ADCK5, HRAS, ZMYND19, RINL, ARID5A, MAP3K6, TTLL12, DEAF1, LTBR, COTL1, SLC38A10, P3H3, STUB1, PSMB10, SNAPC2, ERCC1, IDH2, HOGA1, OGFR,
BSPRY, TBC1D22A, PLS1, GRN, AOAH, HS3ST6, SLC39A3, AEN, STOML1, MPND, RMI2, DHPS, RBFA, DDX54, ZNF771, GTF2F1, CAPN10, EME2, KEAP1, RPL8, GLIPR1, IL15RA, CD69, TRIM25, PFKP,
STK25, GPR132, SRC, DAPK3, ZBTB17, NT5C3B, MYBPC3, FGD3, USF1, CHI3L1, CTSD, PRPF31, IL4I1, ACAA1, PSMB9, AKT1, MON1A, GPAA1, TFEB, TCIRG1, HERC5, NINJ1, BCKDK, RPL36, HSH2D,
AURKAIP1, PLEKHJ1, UNC93B1, CKS2, CHKB, PPM1J, RPS21, EDF1, CD180, TNIP2, DNPEP, CACTIN, CLPP, ZFTRAF1, SMG5, TMEM259, UBE2L6, ADORA2A, WBP1, RABEP2, WRAP53, TLR4, REXO4, HES6, GSTP1,
ATG4D, SSNA1, PLEKHM2, TKT, PITRM1, C1QC, IFI35, BNIP3, ALDH3B1, MCAT, RPS9, LRPAP1, SAMSN1, RHBDD3, AP5Z1, MBD3, ADCY1, SIRT7, NOC2L, DUS1L, DOK2, PLEKHG3, CARD9, FDPS, LIMD2,
RTEL1, TBC1D10B, CIB1, DHX58, RNH1, GBA1, RIC8A, PLD4, CD72, POLG, GALNS, MRPL57, CCS, CTBP1, TRMT61A, RXRA, CORO1B, CDA, TNFRSF1B, GSDMD, ACP5, DAP3, CD5L, TPGS1, PICK1,
ADRM1, IRF7, EIF4EBP1, CORO1A, RGS19, THAP7, FAM78A, HMG20B, EXOSC4, SLC16A13, TMEM61, CENPM, ZMYND15, MOB3A, TINAGL1, MRPS11, PGLS, WDR13, LRRC45, ARHGEF16, ARFRP1, AHSA1, METRNL, GNA15, CXCL16,
SLC15A3, ISG15, STK11, NCF1, UBXN1, AGPAT2, AXIN1, SPSB2, TMED3, OAZ1, CYTH4, RAB20, AMDHD2, RECQL4, SPNS1, MAD1L1, ABHD17A, CAPG, MAN2C1, CST7, CFD, GALK1, SLC25A10, SPN, TREX1,
SAMHD1, ZNF628, IL3RA, TNFSF14, THAP3, HRH4, SDHAF2, SIGIRR, WHR1, UBTD1, TALDO1, GPR161, APRT, ITGB7, MAP2K2, LMNB2, RBCK1, ZNF513, FBXL14, TAP1, MFSD12, PSTPIP1, STAT5A, PUS1, FLAD1,
RCC2, GHRH, TMEM125, CEBPA, BCL2A1, ICAM3, SUSD3, FAM53A, FBXW5, IGHMBP2, DNASE2, SSR2, PSEN2, CAPN14, ADORA3, ABT1, TNFRSF14, ARL11, TMIGD2, FBXL8, ATP10A, GNPTG, CTSS, RNF151, SPAG7,
TMEM140, MBP, GPR68, ABCD1, PFKL, BTBD6, MPST, TRAPPC5, MMP11, SOCS1, GZMA, TMUB1, TMEM150B, PPP4C, PLSCR1, ZBP1, ZBED1, NUDCD3, WDR83, DGAT1, MMP1, PGS1, LY86, TMEM161A, GPS1,
MRPL23, LRP3, MICALL2, TONSL, ATP6V1F, TMC6, ZBTB42, SLC12A9, TIMM13, NFKBIB, TAGLN2, PLAC8, EFHD2, BHLHA15, GJB3, HAGH, IGSF6, GAA, CSNK1G2, MYO1G, IRF5
